Gene list: LINC02158
Species: Homo sapiens
Database: Enrichr library lncHUB lncRNA Co-Expression
Set type: genes whose expression correlates most with the named gene across public RNA-seq samples
Resource: https://amp.pharm.mssm.edu/lnchub/

Genes (100):
- A1CF (APOBEC1 complementation factor)
- ABCB4 (ATP binding cassette subfamily B member 4)
- ABCG5 (ATP binding cassette subfamily G member 5)
- ABCG8 (ATP binding cassette subfamily G member 8)
- ACOT12 (acyl-CoA thioesterase 12)
- ACP4 (acid phosphatase 4)
- AGXT (alanine--glyoxylate aminotransferase)
- AKR1D1 (aldo-keto reductase family 1 member D1)
- ALDOB (aldolase, fructose-bisphosphate B)
- ANG (angiogenin)
- APOA4 (apolipoprotein A4)
- APOA5 (apolipoprotein A5)
- APOC3 (apolipoprotein C3)
- APOH (apolipoprotein H)
- APOL5 (apolipoprotein L5)
- ARG1 (arginase 1)
- BTD (biotinidase)
- C2 (complement C2)
- C6 (complement C6)
- C8A (complement C8 alpha chain)
- C8B (complement C8 beta chain)
- CFHR2 (complement factor H related 2)
- CFHR3 (complement factor H related 3)
- CFHR4 (complement factor H related 4)
- CIDEB (cell death inducing DFFA like effector b)
- CPN2 (carboxypeptidase N subunit 2)
- CREB3L3 (cAMP responsive element binding protein 3 like 3)
- CRIP3 (cysteine rich protein 3)
- CYP2B6 (cytochrome P450 family 2 subfamily B member 6)
- CYP2C18 (cytochrome P450 family 2 subfamily C member 18)
- CYP2C9 (cytochrome P450 family 2 subfamily C member 9)
- CYP4F2 (cytochrome P450 family 4 subfamily F member 2)
- CYP4F3 (cytochrome P450 family 4 subfamily F member 3)
- CYP8B1 (cytochrome P450 family 8 subfamily B member 1)
- ETNK2 (ethanolamine kinase 2)
- F11 (coagulation factor XI)
- F13B (coagulation factor XIII B chain)
- F9 (coagulation factor IX)
- FAM9B (family with sequence similarity 9 member B)
- FETUB (fetuin B)
- FGGY (FGGY carbohydrate kinase domain containing)
- G6PC1 (glucose-6-phosphatase catalytic subunit 1)
- GABRR3 (gamma-aminobutyric acid type A receptor subunit rho3)
- GBP7 (guanylate binding protein 7)
- GLS2 (glutaminase 2)
- GLYCTK (glycerate kinase)
- GNMT (glycine N-methyltransferase)
- GP5 (glycoprotein V platelet)
- GPR88 (G protein-coupled receptor 88)
- GPT (glutamic--pyruvic transaminase)
- HAGH (hydroxyacylglutathione hydrolase)
- HORMAD2 (HORMA domain containing 2)
- HPR (haptoglobin-related protein)
- HSD17B13 (hydroxysteroid 17-beta dehydrogenase 13)
- HSD17B6 (hydroxysteroid 17-beta dehydrogenase 6)
- IL27 (interleukin 27)
- INHBC (inhibin subunit beta C)
- ITIH1 (inter-alpha-trypsin inhibitor heavy chain 1)
- ITIH4 (inter-alpha-trypsin inhibitor heavy chain 4)
- KDM8 (lysine demethylase 8 (putative))
- KLKB1 (kallikrein B1)
- KNG1 (kininogen 1)
- LBP (lipopolysaccharide binding protein)
- LRG1 (leucine rich alpha-2-glycoprotein 1)
- MASP2 (MBL associated serine protease 2)
- MAT1A (methionine adenosyltransferase 1A)
- MLXIPL (MLX interacting protein like)
- MST1 (macrophage stimulating 1)
- MTHFS (methenyltetrahydrofolate synthetase)
- MTTP (microsomal triglyceride transfer protein)
- NAGS (N-acetylglutamate synthase)
- NOP9 (NOP9 nucleolar protein)
- NR1I3 (nuclear receptor subfamily 1 group I member 3)
- OXER1 (oxoeicosanoid receptor 1)
- PCK2 (phosphoenolpyruvate carboxykinase 2, mitochondrial)
- PIPOX (pipecolic acid and sarcosine oxidase)
- PRAMEF11 (PRAME family member 11)
- PRAMEF15 (PRAME family member 15)
- PRAMEF25 (PRAME family member 25)
- PRAMEF27 (PRAME family member 27)
- PRAMEF33 (PRAME family member 33)
- PRAMEF4 (PRAME family member 4)
- PRAMEF5 (PRAME family member 5)
- PRAMEF6 (PRAME family member 6)
- PRAMEF9 (PRAME family member 9)
- RTN4RL2 (reticulon 4 receptor like 2)
- SARDH (sarcosine dehydrogenase)
- SCP2 (sterol carrier protein 2)
- SERPINA10 (serpin family A member 10)
- SLC10A1 (solute carrier family 10 member 1)
- SLC22A25 (solute carrier family 22 member 25)
- SLC22A7 (solute carrier family 22 member 7)
- SLC25A15 (solute carrier family 25 member 15)
- SLC38A4 (solute carrier family 38 member 4)
- SPRYD4 (SPRY domain containing 4)
- ST20-MTHFS (ST20-MTHFS readthrough)
- TAT (tyrosine aminotransferase)
- TDO2 (tryptophan 2,3-dioxygenase)
- TLCD4 (TLC domain containing 4)
- USH2A (usherin)
